Relations of Homo sapiens PRKN in curated interaction databases, through Pathway Commons (part 2 of 5)

PRKN interacts with DDX39B (BioGRID) [PMID 32929329, 35256949, 35509820]; DDX3X (BioGRID) [PMID 24244333, 32929329, 35256949, 35509820]; DDX41 (BioGRID) [PMID 35509820]; DDX42 (BioGRID) [PMID 35256949]; DDX46 (BioGRID) [PMID 35256949, 35509820]; DDX47 (BioGRID) [PMID 24244333, 35256949, 35509820]; DDX49 (BioGRID) [PMID 35256949, 35509820]; DDX5 (BioGRID) [PMID 24244333, 32929329, 35256949, 35509820]; DDX52 (BioGRID) [PMID 35256949, 35509820]; DDX54 (BioGRID) [PMID 35509820]; DDX56 (BioGRID) [PMID 35256949, 35509820]; DDX59 (BioGRID) [PMID 35256949]; DDX6 (BioGRID) [PMID 35256949, 35509820]; DEF8 (BioGRID) [PMID 35256949]; DEK (BioGRID) [PMID 35256949, 35509820]; DENND10P1 (BioGRID) [PMID 35256949]; DENND2A (BioGRID) [PMID 35256949]; DENND6B (BioGRID) [PMID 35256949]; DEPDC1B (BioGRID) [PMID 35509820]; DERA (BioGRID) [PMID 35256949]; DES (BioGRID) [PMID 35256949]; DFFA (BioGRID) [PMID 35987950]; DFFB (BioGRID) [PMID 35256949]; DGAT1 (BioGRID) [PMID 35256949]; DGKE (BioGRID) [PMID 35509820].
PRKN interacts with DHCR24 (BioGRID) [PMID 35256949]; DHCR7 (BioGRID) [PMID 35509820]; DHFR (BioGRID) [PMID 35256949]; DHRS2 (BioGRID) [PMID 35256949]; DHRS7B (BioGRID) [PMID 35256949, 35509820]; DHX15 (BioGRID) [PMID 35256949, 35509820]; DHX16 (BioGRID) [PMID 35509820]; DHX29 (BioGRID) [PMID 35256949]; DHX30 (BioGRID) [PMID 35256949, 35509820]; DHX33 (BioGRID) [PMID 35509820]; DHX36 (BioGRID) [PMID 35509820]; DHX37 (BioGRID) [PMID 35509820]; DHX38 (BioGRID) [PMID 35509820]; DHX40 (BioGRID) [PMID 35509820]; DHX57 (BioGRID) [PMID 35509820]; DHX8 (BioGRID) [PMID 35509820]; DHX9 (BioGRID) [PMID 32929329, 35256949, 35509820]; DIAPH1 (BioGRID) [PMID 35256949]; DIAPH2 (BioGRID) [PMID 35256949]; DICER1 (BioGRID) [PMID 35256949]; DIP2A (BioGRID) [PMID 35256949]; DIPK2A (BioGRID) [PMID 35256949]; DIRAS2 (BioGRID) [PMID 35509820]; DIS3 (BioGRID) [PMID 35256949, 35509820]; DISC1 (BioGRID) [PMID 35509820].
PRKN interacts with DKC1 (BioGRID) [PMID 35256949, 35509820]; DLAT (BioGRID) [PMID 35509820]; DLD (BioGRID) [PMID 35256949, 35509820]; DLG1 (IntAct/BioGRID/HPRD) [PMID 16637659, 25241761]; DLG4 (IntAct/BioGRID) [PMID 11679592, 32814053]; DLST (BioGRID) [PMID 35256949, 35509820]; DLX2 (IntAct/BioGRID) [PMID 24722188]; DNAH10 (BioGRID) [PMID 35256949]; DNAH11 (BioGRID) [PMID 35256949]; DNAH12 (BioGRID) [PMID 35256949]; DNAH5 (BioGRID) [PMID 35256949]; DNAH8 (BioGRID) [PMID 35256949]; DNAH9 (BioGRID) [PMID 35256949]; DNAJA1 (IntAct/BioGRID/HPRD) [PMID 12150907, 14532270, 24244333, 32814053, 32929329, 35256949 and 2 more]; DNAJA2 (BioGRID) [PMID 32929329, 35256949, 35509820, 35987950]; DNAJA3 (BioGRID) [PMID 35256949]; DNAJA4 (BioGRID) [PMID 35256949]; DNAJB1 (BioGRID) [PMID 12150907, 35256949, 35987950]; DNAJB11 (BioGRID) [PMID 35256949]; DNAJB12 (BioGRID) [PMID 35256949]; DNAJB4 (BioGRID) [PMID 35256949]; DNAJC10 (BioGRID) [PMID 35509820]; DNAJC11 (BioGRID) [PMID 35509820]; DNAJC17 (BioGRID) [PMID 35256949]; DNAJC2 (BioGRID) [PMID 35509820].
PRKN interacts with DNAJC21 (BioGRID) [PMID 35509820]; DNAJC3 (BioGRID) [PMID 35256949, 35509820]; DNAJC7 (BioGRID) [PMID 32929329, 35256949, 35509820, 35987950]; DNM1L (BioGRID) [PMID 21292769, 30629163, 35256949, 35509820]; DNM2 (BioGRID) [PMID 35256949, 35509820]; DNM3 (BioGRID) [PMID 35256949]; DNMBP (BioGRID) [PMID 35256949]; DNMT1 (BioGRID) [PMID 35256949, 35509820]; DNPEP (BioGRID) [PMID 35256949, 35509820]; DOCK7 (BioGRID) [PMID 35256949, 35509820]; DOK2 (BioGRID) [PMID 35256949]; DOP1A (BioGRID) [PMID 35256949]; DPF1 (BioGRID) [PMID 35256949]; DPH1 (BioGRID) [PMID 35256949]; DPH7 (BioGRID) [PMID 35256949]; DPM1 (BioGRID) [PMID 32929329, 35256949]; DPP3 (BioGRID) [PMID 35256949, 35509820]; DPP9 (BioGRID) [PMID 35256949, 35509820]; DPYSL2 (BioGRID) [PMID 35256949, 35509820]; DPYSL3 (BioGRID) [PMID 35256949, 35509820]; DPYSL5 (BioGRID) [PMID 35256949]; DRG1 (BioGRID) [PMID 35256949, 35509820]; DRG2 (BioGRID) [PMID 35256949, 35509820]; DSG1 (BioGRID) [PMID 32929329]; DSG2 (BioGRID) [PMID 35256949].
PRKN interacts with DSP (BioGRID) [PMID 32929329, 35509820]; DSTN (BioGRID) [PMID 32929329, 35256949]; DTL (BioGRID) [PMID 35256949, 35509820]; DTNBP1 (BioGRID) [PMID 35256949]; DTYMK (BioGRID) [PMID 35256949, 35509820, 35987950]; DUS3L (BioGRID) [PMID 35256949]; DUSP3 (BioGRID) [PMID 35256949]; DUT (BioGRID) [PMID 35987950]; DVL2 (BioGRID) [PMID 35256949, 35987950]; DVL3 (BioGRID) [PMID 35256949]; DYNC1H1 (BioGRID) [PMID 35256949, 35509820]; DYNC1I2 (BioGRID) [PMID 35256949, 35509820]; DYNC1LI1 (BioGRID) [PMID 35256949, 35509820, 35987950]; DYNC1LI2 (BioGRID) [PMID 35256949, 35987950]; DYNC2I1 (BioGRID) [PMID 35256949]; DYNC2LI1 (BioGRID) [PMID 35256949]; DYNLL1 (BioGRID) [PMID 35256949]; DYNLT3 (BioGRID) [PMID 35256949]; DYRK1A (BioGRID) [PMID 25963095]; DYRK1B (BioGRID) [PMID 35509820]; EARS2 (BioGRID) [PMID 35256949]; ECD (BioGRID) [PMID 35509820]; ECEL1 (BioGRID) [PMID 35256949]; ECHS1 (BioGRID) [PMID 35256949]; ECPAS (BioGRID) [PMID 35256949].
PRKN interacts with ECSIT (BioGRID) [PMID 35256949]; ECT2 (BioGRID) [PMID 35256949]; EDC3 (BioGRID) [PMID 35256949, 35509820]; EDC4 (BioGRID) [PMID 35256949, 35509820]; EDF1 (BioGRID) [PMID 32929329]; EEA1 (BioGRID) [PMID 35987950]; EED (IntAct/BioGRID) [PMID 32814053, 35256949, 35509820]; EEF1A1 (IntAct/BioGRID) [PMID 24244333, 25959826, 32929329, 35256949, 35509820]; EEF1A2 (BioGRID) [PMID 24244333, 35256949]; EEF1D (BioGRID) [PMID 35256949, 35987950]; EEF1E1 (BioGRID) [PMID 35256949]; EEF1G (BioGRID) [PMID 32929329, 35256949, 35509820]; EEF2 (IntAct/BioGRID) [PMID 25959826, 32929329, 35256949, 35509820]; EEFSEC (BioGRID) [PMID 35256949]; EFCAB5 (BioGRID) [PMID 35256949]; EFHC2 (BioGRID) [PMID 35256949]; EFTUD2 (BioGRID) [PMID 35256949, 35509820]; EGFR (BioGRID) [PMID 25877876]; EHD1 (BioGRID) [PMID 35256949, 35509820]; EHD2 (BioGRID) [PMID 35256949]; EHD3 (BioGRID) [PMID 35256949]; EHD4 (BioGRID) [PMID 35256949, 35509820]; EI24 (BioGRID) [PMID 32929329]; EIF1AX (BioGRID) [PMID 35987950]; EIF2A (BioGRID) [PMID 35256949].
PRKN interacts with EIF2AK2 (BioGRID) [PMID 35256949, 35509820]; EIF2B1 (BioGRID) [PMID 35256949, 35509820]; EIF2B2 (BioGRID) [PMID 35256949]; EIF2B3 (BioGRID) [PMID 35256949, 35509820]; EIF2B4 (BioGRID) [PMID 35256949]; EIF2B5 (BioGRID) [PMID 35256949, 35509820]; EIF2S1 (BioGRID) [PMID 35256949, 35509820]; EIF2S2 (BioGRID) [PMID 35256949, 35509820]; EIF2S3 (BioGRID) [PMID 35256949, 35509820]; EIF3A (BioGRID) [PMID 32929329, 35256949, 35509820]; EIF3B (BioGRID) [PMID 35256949, 35509820]; EIF3C (BioGRID) [PMID 35509820]; EIF3CL (BioGRID) [PMID 35256949]; EIF3D (BioGRID) [PMID 35256949, 35509820, 35987950]; EIF3E (BioGRID) [PMID 35256949, 35509820]; EIF3F (BioGRID) [PMID 35256949, 35509820]; EIF3G (BioGRID) [PMID 35256949, 35509820, 35987950]; EIF3H (BioGRID) [PMID 32929329, 35256949, 35987950]; EIF3I (BioGRID) [PMID 35256949, 35509820]; EIF3J (BioGRID) [PMID 35256949]; EIF3K (BioGRID) [PMID 35256949]; EIF3L (BioGRID) [PMID 35256949, 35509820]; EIF3M (BioGRID) [PMID 35256949]; EIF4A1 (BioGRID) [PMID 32929329, 35256949, 35509820]; EIF4A2 (BioGRID) [PMID 35256949, 35509820].
PRKN interacts with EIF4A3 (BioGRID) [PMID 35256949, 35509820]; EIF4B (BioGRID) [PMID 24244333, 35105670, 35191952]; EIF4E (BioGRID) [PMID 35256949]; EIF4G1 (BioGRID) [PMID 35256949, 35509820]; EIF4G2 (BioGRID) [PMID 35256949, 35509820]; EIF4G3 (BioGRID) [PMID 35256949]; EIF5 (BioGRID) [PMID 35987950]; EIF5A (IntAct/BioGRID) [PMID 25959826, 32929329, 35256949, 35987950]; EIF5B (BioGRID) [PMID 35256949, 35509820]; EIPR1 (BioGRID) [PMID 35256949, 35509820]; ELAC2 (BioGRID) [PMID 35256949, 35509820]; ELAVL1 (BioGRID) [PMID 24244333, 35256949, 35509820, 35987950]; ELOB (BioGRID) [PMID 32929329]; ELOC (BioGRID) [PMID 32929329, 35256949]; ELP1 (BioGRID) [PMID 35256949, 35509820]; ELP2 (BioGRID) [PMID 35509820]; ELP3 (BioGRID) [PMID 35256949, 35509820]; ELP6 (BioGRID) [PMID 35256949]; EMC1 (BioGRID) [PMID 35509820]; EMD (BioGRID) [PMID 32929329, 35256949]; EML2 (BioGRID) [PMID 35256949, 35509820]; EML4 (BioGRID) [PMID 35256949]; ENAH (BioGRID) [PMID 32929329]; ENKUR (IntAct) [PMID 32814053]; ENO1 (IntAct/BioGRID) [PMID 25959826, 32929329, 35256949, 35509820].
PRKN interacts with ENO3 (BioGRID) [PMID 35256949]; ENOSF1 (BioGRID) [PMID 35256949]; EP300 (BioGRID) [PMID 35256949, 35509820]; EPB41 (BioGRID) [PMID 35509820]; EPB41L2 (BioGRID) [PMID 35256949, 35987950]; EPB41L3 (BioGRID) [PMID 35256949, 35509820]; EPB41L5 (BioGRID) [PMID 35256949, 35509820]; EPHX1 (BioGRID) [PMID 35256949, 35509820]; EPPK1 (BioGRID) [PMID 35256949, 35509820]; EPRS1 (BioGRID) [PMID 32929329, 35256949, 35509820]; EPS15 (BioGRID) [PMID 16862145]; EPS8L2 (BioGRID) [PMID 35256949, 35509820]; ERAL1 (BioGRID) [PMID 35256949]; ERAP1 (BioGRID) [PMID 35509820]; ERC1 (BioGRID) [PMID 35987950]; ERCC2 (BioGRID) [PMID 35509820]; ERCC3 (BioGRID) [PMID 35509820]; ERCC4 (BioGRID) [PMID 35256949]; ERCC6L (BioGRID) [PMID 35256949]; ERGIC2 (BioGRID) [PMID 35256949]; ERGIC3 (BioGRID) [PMID 35256949]; ERICH6B (BioGRID) [PMID 35256949]; ERLEC1 (BioGRID) [PMID 35256949]; ERLIN1 (BioGRID) [PMID 35509820]; ERLIN2 (BioGRID) [PMID 32929329, 35256949, 35509820].
PRKN interacts with ERO1A (BioGRID) [PMID 35256949, 35509820]; ERP29 (BioGRID) [PMID 35256949]; ERP44 (BioGRID) [PMID 35256949]; ERV3-1 (BioGRID) [PMID 35256949]; ESD (BioGRID) [PMID 35256949]; ESRRA (BioGRID) [PMID 21177257]; ESRRB (BioGRID) [PMID 21177257]; ESRRG (BioGRID) [PMID 21177257]; ESYT1 (BioGRID) [PMID 35509820]; ESYT2 (BioGRID) [PMID 35256949, 35509820]; ETF1 (BioGRID) [PMID 35256949, 35509820]; ETFA (BioGRID) [PMID 35256949]; ETFB (BioGRID) [PMID 35256949, 35509820]; ETFBKMT (BioGRID) [PMID 35256949]; ETNK1 (BioGRID) [PMID 35509820]; ETV6 (BioGRID) [PMID 35256949]; EVPLL (BioGRID) [PMID 35256949]; EWSR1 (BioGRID) [PMID 35509820]; EXD2 (BioGRID) [PMID 35256949]; EXOC1 (BioGRID) [PMID 35256949]; EXOC2 (BioGRID) [PMID 35256949]; EXOC4 (BioGRID) [PMID 35256949, 35509820]; EXOC5 (BioGRID) [PMID 35509820]; EXOC6 (BioGRID) [PMID 35256949]; EXOSC10 (BioGRID) [PMID 35256949, 35509820].
PRKN interacts with EXOSC9 (BioGRID) [PMID 35256949]; EXT2 (BioGRID) [PMID 35509820]; EYA3 (BioGRID) [PMID 35509820]; EYS (BioGRID) [PMID 35256949]; EZH2 (BioGRID) [PMID 35256949]; EZR (IntAct/BioGRID) [PMID 25959826]; F13A1 (BioGRID) [PMID 35256949, 35509820]; F2 (BioGRID) [PMID 35509820]; FADS1 (BioGRID) [PMID 35256949]; FADS2 (BioGRID) [PMID 35256949]; FADS3 (BioGRID) [PMID 35256949]; FAF1 (BioGRID) [PMID 23307929, 29223129, 35256949]; FAF2 (BioGRID) [PMID 32929329, 35256949, 35509820]; FAH (BioGRID) [PMID 35256949]; FAM111A (BioGRID) [PMID 35509820]; FAM111B (BioGRID) [PMID 35509820]; FAM117B (IntAct) [PMID 32814053]; FAM120A (BioGRID) [PMID 33305682, 35256949, 35509820]; FAM120B (BioGRID) [PMID 35256949]; FAM186B (BioGRID) [PMID 35256949]; FAM20A (BioGRID) [PMID 35256949]; FAM20B (BioGRID) [PMID 35256949, 35509820]; FAM228A (BioGRID) [PMID 35256949]; FAM47C (BioGRID) [PMID 35256949]; FAM50A (BioGRID) [PMID 35987950].
PRKN interacts with FAM83D (BioGRID) [PMID 35256949]; FAM98A (BioGRID) [PMID 35256949, 35509820]; FAM98B (BioGRID) [PMID 35256949, 35509820]; FANCA (BioGRID) [PMID 27133164]; FANCC (BioGRID) [PMID 27133164]; FAR1 (BioGRID) [PMID 35256949, 35509820]; FARP2 (BioGRID) [PMID 35256949]; FARS2 (BioGRID) [PMID 35256949]; FARSA (BioGRID) [PMID 32929329, 35256949, 35509820]; FARSB (BioGRID) [PMID 35256949, 35509820]; FASN (IntAct/BioGRID) [PMID 25959826, 32929329, 35256949, 35509820]; FASTKD2 (BioGRID) [PMID 35256949]; FASTKD5 (BioGRID) [PMID 35509820]; FAT2 (BioGRID) [PMID 35256949]; FBH1 (BioGRID) [PMID 35256949]; FBL (BioGRID) [PMID 32929329, 35256949]; FBLIM1 (BioGRID) [PMID 35256949]; FBLL1 (BioGRID) [PMID 35256949]; FBP1 (BioGRID) [PMID 21209200]; FBP2 (IntAct) [PMID 32814053]; FBXL13 (BioGRID) [PMID 35256949]; FBXL18 (BioGRID) [PMID 35256949, 35509820]; FBXO22 (BioGRID) [PMID 32929329, 35256949, 35509820]; FBXO3 (BioGRID) [PMID 35256949, 35509820]; FBXO39 (BioGRID) [PMID 35256949].
PRKN interacts with FBXO4 (BioGRID) [PMID 24793136]; FBXO46 (BioGRID) [PMID 35256949]; FBXO48 (BioGRID) [PMID 35256949]; FBXO7 (IntAct/BioGRID) [PMID 23933751, 35509820]; FBXO9 (BioGRID) [PMID 35256949]; FBXW11 (BioGRID) [PMID 35256949, 35509820]; FBXW4 (IntAct) [PMID 32814053]; FBXW7 (BioGRID/HPRD) [PMID 12628165, 24793136]; FBXW9 (BioGRID) [PMID 35256949]; FDFT1 (BioGRID) [PMID 35509820]; FDPS (BioGRID) [PMID 35256949, 35509820]; FDXR (BioGRID) [PMID 35256949, 35509820]; FECH (BioGRID) [PMID 35256949, 35509820]; FEN1 (BioGRID) [PMID 35256949, 35509820]; FER (BioGRID) [PMID 35256949]; FERMT2 (BioGRID) [PMID 35256949, 35509820]; FEZ2 (IntAct) [PMID 32814053]; FGD4 (BioGRID) [PMID 35509820]; FGF2 (BioGRID) [PMID 35256949]; FGFR3 (IntAct) [PMID 32814053]; FH (BioGRID) [PMID 35256949, 35509820]; FHIP1B (BioGRID) [PMID 35256949]; FHL1 (BioGRID) [PMID 35256949]; FHL2 (BioGRID) [PMID 35256949]; FHOD1 (BioGRID) [PMID 35256949].
PRKN interacts with FIBP (BioGRID) [PMID 35256949]; FIG4 (BioGRID) [PMID 35256949, 35509820]; FIS1 (BioGRID) [PMID 23503661]; FKBP15 (BioGRID) [PMID 35256949]; FKBP3 (BioGRID) [PMID 32929329]; FKBP4 (IntAct/BioGRID) [PMID 25959826, 35256949, 35509820, 35987950]; FKBP5 (BioGRID) [PMID 35244772, 35256949]; FKBP8 (BioGRID) [PMID 35256949, 35509820]; FKRP (BioGRID) [PMID 35509820]; FLAD1 (BioGRID) [PMID 35256949]; FLG2 (BioGRID) [PMID 32929329]; FLII (BioGRID) [PMID 35256949, 35509820]; FLNA (BioGRID) [PMID 35256949]; FLNB (BioGRID) [PMID 35256949, 35509820]; FLNC (BioGRID) [PMID 35256949, 35509820, 35987950]; FLOT1 (BioGRID) [PMID 35256949, 35509820]; FLT1 (BioGRID) [PMID 35256949]; FMNL2 (BioGRID) [PMID 35256949]; FMR1 (BioGRID) [PMID 35256949]; FN3K (BioGRID) [PMID 35256949]; FNIP2 (BioGRID) [PMID 35256949]; FNTA (BioGRID) [PMID 35256949]; FNTB (BioGRID) [PMID 35256949, 35509820]; FOXP1 (BioGRID) [PMID 35987950]; FOXRED1 (BioGRID) [PMID 35256949].
PRKN interacts with FPGS (BioGRID) [PMID 35256949]; FRAS1 (BioGRID) [PMID 35256949]; FRMD8 (BioGRID) [PMID 35256949]; FRMPD3 (BioGRID) [PMID 35256949]; FSCN1 (BioGRID) [PMID 35256949, 35509820]; FSIP2 (BioGRID) [PMID 35256949, 35987950]; FTSJ3 (BioGRID) [PMID 35256949, 35509820]; FUBP1 (BioGRID) [PMID 16672220, 35987950]; FUBP3 (BioGRID) [PMID 35256949, 35509820, 35987950]; FUCA1 (BioGRID) [PMID 35256949]; FUCA2 (BioGRID) [PMID 35256949]; FUS (BioGRID) [PMID 24244333, 35256949, 35509820]; FXR1 (BioGRID) [PMID 35256949, 35509820]; FXR2 (BioGRID) [PMID 35256949, 35509820]; FYCO1 (BioGRID) [PMID 35256949]; FZR1 (BioGRID) [PMID 26387737]; G3BP1 (BioGRID) [PMID 35256949, 35987950]; G3BP2 (BioGRID) [PMID 35256949, 35509820]; G6PD (BioGRID) [PMID 35256949, 35509820]; GABPA (BioGRID) [PMID 35509820]; GALC (BioGRID) [PMID 35256949]; GALE (BioGRID) [PMID 35256949]; GALK1 (BioGRID) [PMID 35256949, 35509820, 35987950]; GALNT12 (BioGRID) [PMID 35256949]; GALT (BioGRID) [PMID 35256949].
PRKN interacts with GAMT (BioGRID) [PMID 35256949]; GAN (IntAct) [PMID 32814053]; GANAB (BioGRID) [PMID 35256949, 35509820]; GAPDH (IntAct/BioGRID) [PMID 18362144, 24244333, 25959826, 32929329, 35256949, 35509820]; GAPVD1 (BioGRID) [PMID 35256949, 35509820, 35987950]; GARIN1B (BioGRID) [PMID 35256949]; GARS1 (BioGRID) [PMID 32929329, 35256949, 35509820]; GART (BioGRID) [PMID 32929329, 35256949, 35509820]; GAS8 (BioGRID) [PMID 35256949]; GATA4 (BioGRID) [PMID 35659652]; GATAD2A (BioGRID) [PMID 35256949]; GATAD2B (BioGRID) [PMID 35256949, 35509820, 35987950]; GBA1 (BioGRID) [PMID 20643691]; GBE1 (BioGRID) [PMID 35509820]; GBF1 (BioGRID) [PMID 35256949, 35509820]; GBP6 (BioGRID) [PMID 35256949]; GC (BioGRID) [PMID 32929329]; GCAT (BioGRID) [PMID 35256949]; GCC1 (BioGRID) [PMID 35256949]; GCDH (BioGRID) [PMID 35256949, 35509820]; GCLC (BioGRID) [PMID 35256949, 35509820]; GCN1 (BioGRID) [PMID 32929329]; GCNT2 (BioGRID) [PMID 24244333]; GCSAM (BioGRID) [PMID 35256949]; GDAP2 (BioGRID) [PMID 35509820].
PRKN interacts with GDI1 (BioGRID) [PMID 35256949, 35509820]; GDI2 (BioGRID) [PMID 35256949, 35509820]; GDPGP1 (BioGRID) [PMID 35256949]; GEMIN4 (BioGRID) [PMID 35256949]; GEMIN5 (BioGRID) [PMID 35509820]; GEN1 (BioGRID) [PMID 35256949]; GET4 (BioGRID) [PMID 35256949]; GFAP (BioGRID) [PMID 35256949]; GFM1 (BioGRID) [PMID 35256949, 35509820]; GFM2 (BioGRID) [PMID 35509820]; GFOD1 (IntAct) [PMID 32814053]; GFPT1 (BioGRID) [PMID 35256949, 35509820]; GFPT2 (BioGRID) [PMID 35256949, 35509820]; GFUS (BioGRID) [PMID 35256949]; GHDC (BioGRID) [PMID 35256949, 35509820]; GIN1 (BioGRID) [PMID 35256949]; GINS3 (BioGRID) [PMID 35256949]; GIPC1 (BioGRID) [PMID 35256949, 35987950]; GIT1 (BioGRID) [PMID 35256949]; GLA (BioGRID) [PMID 35256949]; GLB1 (BioGRID) [PMID 35509820]; GLE1 (BioGRID) [PMID 25316086]; GLRX3 (BioGRID) [PMID 35256949, 35987950]; GLS (BioGRID) [PMID 35256949, 35509820]; GLT8D1 (BioGRID) [PMID 35256949].
PRKN interacts with GLUD1 (BioGRID) [PMID 35256949, 35509820]; GLUL (BioGRID) [PMID 35256949]; GMCL1 (IntAct) [PMID 32814053]; GMDS (BioGRID) [PMID 35256949, 35509820]; GMPPA (BioGRID) [PMID 35256949, 35509820]; GMPS (BioGRID) [PMID 32929329, 35256949, 35509820]; GNA11 (BioGRID) [PMID 35256949, 35509820]; GNA13 (BioGRID) [PMID 35256949, 35509820]; GNAI2 (BioGRID) [PMID 35256949, 35509820]; GNAL (BioGRID) [PMID 35256949]; GNAS (BioGRID) [PMID 35256949, 35509820]; GNAZ (BioGRID) [PMID 35509820]; GNB1 (BioGRID) [PMID 35256949]; GNB1L (BioGRID) [PMID 35256949]; GNB2 (IntAct/BioGRID) [PMID 32814053, 35256949, 35509820]; GNB4 (BioGRID) [PMID 35256949]; GNL1 (BioGRID) [PMID 33305682, 35256949, 35509820]; GNL2 (BioGRID) [PMID 35256949, 35509820]; GNL3 (BioGRID) [PMID 32929329, 35256949, 35509820]; GNPTG (BioGRID) [PMID 35256949]; GOLGA4 (BioGRID) [PMID 35256949]; GOLGA5 (BioGRID) [PMID 35256949]; GOLGB1 (BioGRID) [PMID 35256949]; GOLPH3 (BioGRID) [PMID 35256949]; GOPC (BioGRID) [PMID 35256949, 35987950].
PRKN interacts with GORAB (BioGRID) [PMID 35256949]; GORASP2 (BioGRID) [PMID 35509820]; GOT1 (BioGRID) [PMID 35256949, 35509820]; GOT2 (BioGRID) [PMID 35256949, 35509820]; GP1BA (BioGRID) [PMID 35256949]; GPAA1 (BioGRID) [PMID 35509820]; GPATCH4 (BioGRID) [PMID 35256949]; GPD2 (BioGRID) [PMID 24244333, 35509820]; GPHN (BioGRID) [PMID 35256949, 35509820, 35987950]; GPI (BioGRID) [PMID 32929329, 35256949, 35509820]; GPKOW (BioGRID) [PMID 35256949]; GPR141 (IntAct) [PMID 32814053]; GPR180 (BioGRID) [PMID 35256949]; GPR37 (BioGRID/HPRD) [PMID 11439185, 12150907, 14579121]; GPRASP1 (BioGRID) [PMID 35256949]; GPRIN3 (BioGRID) [PMID 35256949]; GPS1 (BioGRID) [PMID 35256949, 35509820]; GPSM1 (BioGRID) [PMID 35256949, 35509820]; GPSM2 (BioGRID) [PMID 35256949]; GPX4 (BioGRID) [PMID 35987950]; GRB2 (BioGRID) [PMID 35256949, 35987950]; GRHPR (BioGRID) [PMID 35256949, 35509820]; GRIA1 (BioGRID) [PMID 35256949]; GRID2 (BioGRID) [PMID 35256949]; GRIK2 (BioGRID) [PMID 25316086].
PRKN interacts with GRIK4 (BioGRID) [PMID 35256949]; GRIK5 (BioGRID) [PMID 35256949]; GRIN1 (BioGRID) [PMID 30200940]; GRIN2B (IntAct/BioGRID/HPRD) [PMID 11679592, 25241761]; GRK3 (BioGRID) [PMID 35509820]; GRN (BioGRID) [PMID 35509820]; GRSF1 (BioGRID) [PMID 32929329, 33305682, 35509820]; GRWD1 (BioGRID) [PMID 35256949, 35509820]; GRXCR2 (BioGRID) [PMID 35256949]; GSDMA (BioGRID) [PMID 24244333]; GSK3A (BioGRID) [PMID 35256949, 35509820]; GSK3B (BioGRID) [PMID 35256949]; GSN (IntAct) [PMID 32814053]; GSPT1 (BioGRID) [PMID 35256949, 35509820, 35987950]; GSPT2 (BioGRID) [PMID 35256949]; GSR (BioGRID) [PMID 35256949]; GSTM2 (BioGRID) [PMID 35256949]; GSTP1 (IntAct/BioGRID) [PMID 25959826, 35256949, 35509820, 35987950]; GTF2H2 (BioGRID) [PMID 35256949, 35509820]; GTF2H2C (BioGRID) [PMID 35256949]; GTF2H2C_2 (BioGRID) [PMID 35256949]; GTF2H4 (BioGRID) [PMID 35256949]; GTF3C1 (BioGRID) [PMID 35256949, 35509820]; GTF3C2 (BioGRID) [PMID 35509820]; GTF3C3 (BioGRID) [PMID 35509820].
PRKN interacts with GTF3C4 (BioGRID) [PMID 35256949, 35509820]; GTF3C5 (BioGRID) [PMID 35256949, 35509820]; GTPBP1 (BioGRID) [PMID 35256949, 35509820]; GTPBP2 (BioGRID) [PMID 35509820]; GTPBP3 (BioGRID) [PMID 35256949]; GTPBP4 (BioGRID) [PMID 33305682, 35509820]; GXYLT1 (BioGRID) [PMID 35256949]; GYG1 (BioGRID) [PMID 35509820]; GYS1 (BioGRID) [PMID 35256949, 35509820]; GZMH (BioGRID) [PMID 35256949]; H1-0 (BioGRID) [PMID 24244333]; H1-10 (BioGRID) [PMID 35256949]; H1-2 (BioGRID) [PMID 24244333, 35256949]; H1-3 (BioGRID) [PMID 32929329]; H1-4 (BioGRID) [PMID 35256949]; H1-6 (BioGRID) [PMID 35509820]; H2AC1 (BioGRID) [PMID 24244333, 32929329]; H2AC11 (BioGRID) [PMID 35256949]; H2AC13 (BioGRID) [PMID 35256949]; H2AC15 (BioGRID) [PMID 35256949]; H2AC16 (BioGRID) [PMID 35256949]; H2AC17 (BioGRID) [PMID 35256949]; H2AC20 (BioGRID) [PMID 32929329]; H2AZ2 (BioGRID) [PMID 32929329, 35509820]; H2BC18 (BioGRID) [PMID 32929329, 35256949].
PRKN interacts with H2BC21 (BioGRID) [PMID 32929329]; H3-3A (BioGRID) [PMID 32929329, 35509820]; H3-3B (BioGRID) [PMID 32929329, 35509820]; H3C1 (IntAct) [PMID 32814053]; H3C10 (IntAct) [PMID 32814053]; H3C11 (IntAct) [PMID 32814053]; H3C12 (IntAct) [PMID 32814053]; H3C13 (BioGRID) [PMID 35256949]; H3C14 (BioGRID) [PMID 35256949]; H3C15 (BioGRID) [PMID 35256949]; H3C2 (IntAct) [PMID 32814053]; H3C3 (IntAct) [PMID 32814053]; H3C4 (IntAct) [PMID 32814053]; H3C6 (IntAct) [PMID 32814053]; H3C7 (IntAct) [PMID 32814053]; H3C8 (IntAct) [PMID 32814053]; H4C1 (BioGRID) [PMID 24244333, 32929329, 35256949, 35509820]; H4C11 (BioGRID) [PMID 24244333, 32929329, 35256949, 35509820]; H4C12 (BioGRID) [PMID 24244333, 32929329, 35256949, 35509820]; H4C13 (BioGRID) [PMID 24244333, 32929329, 35256949, 35509820]; H4C14 (BioGRID) [PMID 24244333, 32929329, 35256949, 35509820]; H4C15 (BioGRID) [PMID 24244333, 32929329, 35256949, 35509820]; H4C16 (BioGRID) [PMID 24244333, 32929329, 35256949, 35509820]; H4C2 (BioGRID) [PMID 24244333, 32929329, 35256949, 35509820]; H4C3 (BioGRID) [PMID 24244333, 32929329, 35256949, 35509820].
PRKN interacts with H4C4 (BioGRID) [PMID 24244333, 32929329, 35256949, 35509820]; H4C5 (BioGRID) [PMID 24244333, 32929329, 35256949, 35509820]; H4C6 (BioGRID) [PMID 24244333, 32929329, 35256949, 35509820]; H4C8 (BioGRID) [PMID 24244333, 32929329, 35256949, 35509820]; H4C9 (BioGRID) [PMID 24244333, 32929329, 35256949, 35509820]; H6PD (BioGRID) [PMID 35509820]; HACD3 (BioGRID) [PMID 32929329, 35256949, 35509820]; HADH (BioGRID) [PMID 35256949]; HADHA (BioGRID) [PMID 35256949, 35509820]; HADHB (BioGRID) [PMID 24244333, 35256949, 35509820]; HAGH (BioGRID) [PMID 35256949]; HARS1 (BioGRID) [PMID 35509820]; HARS2 (BioGRID) [PMID 35256949, 35509820]; HAS1 (BioGRID) [PMID 35256949]; HAT1 (BioGRID) [PMID 35256949, 35509820]; HAUS4 (BioGRID) [PMID 35256949, 35509820]; HAUS5 (BioGRID) [PMID 35509820]; HAUS6 (BioGRID) [PMID 35256949]; HBA1 (BioGRID) [PMID 32929329, 35256949, 35509820]; HBA2 (BioGRID) [PMID 32929329, 35256949, 35509820]; HBD (BioGRID) [PMID 35256949, 35509820]; HBS1L (BioGRID) [PMID 35256949, 35509820]; HCFC1 (BioGRID) [PMID 35256949, 35987950]; HDAC1 (BioGRID) [PMID 35256949, 35509820]; HDAC2 (BioGRID) [PMID 35256949, 35509820].
PRKN interacts with HDAC3 (BioGRID) [PMID 35256949, 35509820]; HDAC4 (BioGRID) [PMID 16332688, 35256949]; HDAC6 (IntAct/BioGRID) [PMID 19036992, 35256949]; HDAC7 (BioGRID) [PMID 35256949]; HDDC2 (BioGRID) [PMID 35987950]; HDGF (BioGRID) [PMID 24244333, 35987950]; HDGFL2 (BioGRID) [PMID 35256949]; HDHD2 (BioGRID) [PMID 35256949]; HDHD5 (BioGRID) [PMID 35256949]; HDLBP (IntAct/BioGRID) [PMID 30021884, 35256949, 35509820, 35987950]; HEATR3 (BioGRID) [PMID 35256949]; HECTD3 (BioGRID) [PMID 35256949]; HELLS (BioGRID) [PMID 35509820]; HELZ (BioGRID) [PMID 35509820]; HERC1 (BioGRID) [PMID 35256949]; HERC2P3 (BioGRID) [PMID 35256949]; HERC5 (BioGRID) [PMID 27534820, 35509820, 35671810]; HES6 (BioGRID) [PMID 35256949]; HEXA (BioGRID) [PMID 35256949]; HEXD (IntAct/HPRD) [PMID 16169070]; HGF (BioGRID) [PMID 35509820]; HGH1 (BioGRID) [PMID 35256949]; HGS (BioGRID) [PMID 35256949, 35509820]; HHIP (BioGRID) [PMID 35256949]; HIBCH (BioGRID) [PMID 35256949].
PRKN interacts with HIF1A (BioGRID) [PMID 29180628, 30784061]; HIF1AN (BioGRID) [PMID 35256949]; HINT1 (BioGRID) [PMID 35256949, 35987950]; HIP1 (BioGRID) [PMID 35256949]; HIRIP3 (BioGRID) [PMID 35256949]; HK1 (BioGRID) [PMID 23068103, 23503661, 29676259, 35256949, 35509820]; HK2 (BioGRID) [PMID 23503661, 35256949, 35509820]; HLA-A (BioGRID) [PMID 35256949, 35509820]; HLA-B (BioGRID) [PMID 32929329, 35256949]; HLA-C (BioGRID) [PMID 35256949]; HLA-H (BioGRID) [PMID 35256949]; HLTF (BioGRID) [PMID 35509820]; HM13 (BioGRID) [PMID 35256949]; HMBS (BioGRID) [PMID 35256949, 35509820, 35987950]; HMCN1 (BioGRID) [PMID 35509820]; HMGCS1 (BioGRID) [PMID 35256949, 35509820]; HNRNPA0 (BioGRID) [PMID 35256949]; HNRNPA1 (IntAct/BioGRID) [PMID 24244333, 25959826, 32929329, 35256949, 35509820]; HNRNPA2B1 (IntAct/BioGRID) [PMID 24244333, 25959826, 32929329, 35256949]; HNRNPA3 (BioGRID) [PMID 24244333, 35256949, 35509820]; HNRNPAB (IntAct/BioGRID) [PMID 25959826, 35256949, 35509820]; HNRNPC (BioGRID) [PMID 24244333, 32929329, 35256949, 35509820]; HNRNPCL1 (BioGRID) [PMID 24244333]; HNRNPD (BioGRID) [PMID 24244333, 35256949, 35509820]; HNRNPDL (BioGRID) [PMID 24244333, 35256949].
PRKN interacts with HNRNPF (IntAct/BioGRID) [PMID 24244333, 25959826, 35256949, 35509820, 35987950]; HNRNPH1 (IntAct/BioGRID) [PMID 24244333, 25959826, 32929329, 35256949, 35509820]; HNRNPH2 (BioGRID) [PMID 35256949, 35509820]; HNRNPH3 (BioGRID) [PMID 24244333, 35256949]; HNRNPK (BioGRID) [PMID 24244333, 32929329, 35256949, 35509820]; HNRNPL (BioGRID) [PMID 28611215, 35256949, 35509820]; HNRNPLL (BioGRID) [PMID 35509820]; HNRNPM (BioGRID) [PMID 24244333, 32929329, 35256949, 35509820]; HNRNPR (BioGRID) [PMID 24244333, 35256949, 35509820]; HNRNPU (BioGRID) [PMID 24244333, 32929329, 35256949, 35509820]; HNRNPUL1 (BioGRID) [PMID 35256949, 35509820]; HNRNPUL2 (BioGRID) [PMID 35256949]; HNRNPUL2-BSCL2 (BioGRID) [PMID 35509820]; HOMER1 (IntAct/BioGRID) [PMID 11679592, 30200940, 32814053, 35509820]; HOMER3 (BioGRID) [PMID 35987950]; HOOK1 (BioGRID) [PMID 35987950]; HOXA3 (BioGRID) [PMID 24244333]; HP1BP3 (BioGRID) [PMID 35256949, 35509820]; HPF1 (BioGRID) [PMID 35256949]; HPRT1 (BioGRID) [PMID 35256949, 35509820]; HPS6 (BioGRID) [PMID 35509820]; HRNR (BioGRID) [PMID 32929329, 35256949]; HS1BP3 (BioGRID) [PMID 35256949]; HS2ST1 (BioGRID) [PMID 35256949, 35509820]; HSD17B10 (BioGRID) [PMID 25591737, 35256949, 35509820].
PRKN interacts with HSD17B11 (BioGRID) [PMID 35256949]; HSD17B12 (BioGRID) [PMID 35256949, 35509820]; HSD17B4 (BioGRID) [PMID 32929329, 35256949]; HSD3B1 (BioGRID) [PMID 35256949]; HSDL2 (BioGRID) [PMID 24244333, 35256949, 35509820]; HSP90AA1 (IntAct/BioGRID) [PMID 14532270, 22939624, 24244333, 25959826, 32929329, 35256949 and 1 more]; HSP90AB1 (IntAct/BioGRID) [PMID 22939624, 24244333, 25959826, 32929329, 35256949, 35509820]; HSP90AB2P (BioGRID) [PMID 35256949]; HSP90AB4P (BioGRID) [PMID 35256949]; HSP90B1 (IntAct/BioGRID) [PMID 24244333, 25959826, 32929329, 35256949, 35509820]; HSPA12A (BioGRID) [PMID 35256949]; HSPA13 (BioGRID) [PMID 35256949, 35509820]; HSPA14 (BioGRID) [PMID 35509820]; HSPA1A (IntAct/BioGRID/HPRD) [PMID 12150907, 24244333, 32814053, 32929329, 35256949, 35509820 and 1 more]; HSPA1B (BioGRID/HPRD) [PMID 12150907, 24244333, 32929329, 35256949, 35509820, 35987950]; HSPA1L (BioGRID) [PMID 24244333, 35256949]; HSPA2 (BioGRID) [PMID 24244333]; HSPA4 (BIND/IntAct/BioGRID) [PMID 12676955, 14532270, 15603737, 16714300, 18248624, 18784277 and 3 more]; HSPA4L (BioGRID) [PMID 35256949, 35509820, 35987950]; HSPA5 (BioGRID) [PMID 24244333, 32929329, 35256949, 35509820]; HSPA6 (BioGRID) [PMID 35256949]; HSPA7 (BioGRID) [PMID 12150907, 24244333, 32929329, 35256949, 35509820, 35987950]; HSPA8 (IntAct/BioGRID) [PMID 12150907, 14532270, 24244333, 32814053, 32929329, 35256949 and 2 more]; HSPA9 (BioGRID) [PMID 21640711, 24244333, 32929329, 35256949, 35509820]; HSPB1 (BioGRID) [PMID 35256949, 35987950].
PRKN interacts with HSPD1 (IntAct/BioGRID) [PMID 24244333, 25959826, 31416196, 32929329, 35256949, 35509820]; HSPE1 (BioGRID) [PMID 35987950]; HSPH1 (BioGRID) [PMID 32929329, 35256949, 35509820]; HTATSF1 (BioGRID) [PMID 35987950]; HTR6 (BioGRID) [PMID 35256949]; HTRA2 (BioGRID) [PMID 19631192, 35256949]; HUWE1 (BioGRID) [PMID 35256949]; HYCC1 (BioGRID) [PMID 35256949]; HYDIN (BioGRID) [PMID 35256949]; HYOU1 (BioGRID) [PMID 35256949, 35509820]; IARS1 (BioGRID) [PMID 32929329, 35256949, 35509820]; IARS2 (BioGRID) [PMID 35256949, 35509820]; IBA57 (BioGRID) [PMID 35256949]; IDE (BioGRID) [PMID 35509820]; IDH1 (BioGRID) [PMID 35256949, 35509820]; IDH2 (BioGRID) [PMID 35256949, 35509820]; IDH3A (BioGRID) [PMID 35256949, 35509820]; IDH3B (BioGRID) [PMID 35256949, 35509820]; IDH3G (BioGRID) [PMID 35256949, 35509820]; IFI16 (BioGRID) [PMID 35256949]; IFIH1 (BioGRID) [PMID 32983119]; IFIT5 (BioGRID) [PMID 35509820]; IFRD2 (BioGRID) [PMID 35256949]; IFT122 (BioGRID) [PMID 35256949]; IFT27 (BioGRID) [PMID 35987950].
PRKN interacts with IFT74 (BioGRID) [PMID 35987950]; IGF1R (BioGRID) [PMID 35256949]; IGF2BP1 (BioGRID) [PMID 24244333, 32929329, 35256949, 35509820, 35987950]; IGF2BP2 (BioGRID) [PMID 35256949, 35509820]; IGF2BP3 (BioGRID) [PMID 35256949, 35509820, 35987950]; IGF2R (BioGRID) [PMID 35509820]; IGKV2-30 (BioGRID) [PMID 24244333]; IGKV4-1 (BioGRID) [PMID 35256949]; IK (BioGRID) [PMID 35256949]; IKBKG (BioGRID) [PMID 17314283, 19880420, 35509820]; IL12RB2 (BioGRID) [PMID 35256949]; IL1RL2 (BioGRID) [PMID 35256949]; IL23R (BioGRID) [PMID 35256949]; ILF2 (BioGRID) [PMID 35256949, 35509820]; ILF3 (BioGRID) [PMID 35256949, 35509820]; ILK (BioGRID) [PMID 35256949, 35509820]; ILKAP (BioGRID) [PMID 35256949]; ILVBL (BioGRID) [PMID 35256949, 35509820]; IMMT (BioGRID) [PMID 35509820]; IMPDH1 (BioGRID) [PMID 35256949]; IMPDH2 (BioGRID) [PMID 24244333, 35256949, 35509820]; INA (BioGRID) [PMID 24244333]; INO80 (BioGRID) [PMID 35256949]; INPP4A (BioGRID) [PMID 35256949]; INPP5A (BioGRID) [PMID 35256949].